Organism: Canis lupus familiaris
Source: Gene Ontology annotations
Aspect: biological process
Evidence codes: IEA electronic annotation; ISS sequence or structural similarity

Genes annotated directly (2):
- NPPC (natriuretic peptide C): involved in, IEA
- TSHR (thyroid stimulating hormone receptor): involved in, ISS

Further genes annotated to more specific terms (1):
SLC5A5

GO term: cellular response to glycoprotein
Any process that results in a change in state or activity of a cell (in terms of movement, secretion, enzyme production, gene expression, etc.) as a result of a glycoprotein stimulus.
Identifier: GO:1904588
Synonyms: cellular response to glycoproteins
Parent terms: is a cellular response to oxygen-containing compound; is a response to glycoprotein
Child terms with annotated genes: cellular response to Thyroid stimulating hormone (1)
